Organism: Homo sapiens
Source: Harmonizome dataset HMDB Metabolites of Enzymes
Set type: metabolite
Association: protein-metabolite associations by manual literature curation
Measurement: association by literature curation

Genes (9):
GCDH ACOX1 ACADM ACOX3 ECHS1 HADHA EHHADH ACADS ACADSB

Gene list: (E)-but-2-enoyl-CoA
Link: http://www.hmdb.ca/metabolites/HMDB59627
